Organism: Danio rerio
Source: Gene Ontology annotations
Aspect: molecular function
Evidence codes: IBA biological aspect of ancestor; ISS sequence or structural similarity

Genes annotated directly (1):
- cptp (ceramide-1-phosphate transfer protein): enables, ISS; IBA

Genes annotated directly: enables, IBA (5):
- cert1a (ceramide transporter 1a)
- gltpa (glycolipid transfer protein a)
- gltpd2a (glycolipid transfer protein domain containing 2a)
- gltpd2b (glycolipid transfer protein domain containing 2b)
- plekha8 (pleckstrin homology domain containing A8)

GO term: ceramide 1-phosphate transfer activity
Removes a ceramide 1-phosphate from a membrane or a monolayer lipid particle, transports it through the aqueous phase while protected in a hydrophobic pocket, and brings it to an acceptor membrane or lipid particle.
Identifier: GO:1902388
Synonyms: ceramide 1-phosphate carrier activity
Parent terms: is a phospholipid transfer activity; is a ceramide transfer activity
